# meiotic DNA double-strand break processing involved in reciprocal meiotic recombination

Organism: Rattus norvegicus
Source: Gene Ontology annotations
Aspect: biological process
Evidence codes: ISO sequence orthology

The cell cycle process in which the 5' to 3' exonucleolytic resection of the DNA at the site of the break to form a 3' single-strand DNA overhang occurs resulting in double strand break formation and repair through a double Holliday junction intermediate.

Genes annotated directly (2):
- Brip1 (BRCA1 interacting DNA helicase 1): acts upstream of or within, ISO
- Six6os1 (Six6 opposite strand transcript 1): involved in, ISO

Identifier: GO:0010705
Parent terms: is a meiotic DNA double-strand break processing; part of reciprocal meiotic recombination
